Organism: Caenorhabditis elegans
Source: WormBase phenotype annotations

Genes whose perturbation gives this phenotype (7):
- let-60 (Ras protein let-60): (allele) WBPaper00035553
- lin-1 (ETS domain-containing protein): (allele) WBPaper00035553
- lin-15A (Protein lin-15A): (allele) WBPaper00035553
- lin-15B (Protein lin-15B): (allele) WBPaper00035553
- lin-3 (EGF-like domain-containing protein;Protein lin-3): (allele) WBPaper00003135
- mab-9 (T-box protein 12): (RNAi) WBPaper00003958
- phm-2 (Pharyngeal muscle protein 2): (allele) WB:WBVar00000028

Phenotype: male spicule development variant
Animals exhibit variations in the development of the male elongated sclerotized structures covered by a hardened layer of cuticle in the tail (which are actively everted during copulation to fasten the male copulatory fan to the vulva) compared to control.
Identifier: WBPhenotype:0001487
Parent terms: is a male copulatory structure development variant; is a sexually dimorphic development variant
